# cataract 9 multiple types

Organism: Homo sapiens
Source: Rat Genome Database disease ontology annotations
Evidence codes: EXP inferred from experiment; IAGP association of genotype and phenotype; ISS sequence or structural similarity

A cataract that has material basis in autosomal recessive or autosomal dominant inheritance of heterozygous or homozygous mutation in the CRYAA gene, which encodes alpha-A-crystallin, on chromosome 21q22.

Genes annotated directly (2):
- PITX3 (paired like homeodomain 3): IAGP PMID:9620774
- CRYAA (crystallin alpha A): EXP from CTD; IAGP from ClinVar; IAGP from OMIM; 11 more

Identifier: DOID:0110266
Synonyms: Cataract 9, multiple types, with or without microcornea; CRYAA-related disorder; CTRCT9
Parent terms: is a autosomal dominant disease; is a autosomal recessive disease; is a cataract
